Organism: Rattus norvegicus
Source: Gene Ontology annotations
Aspect: molecular function
Evidence codes: IBA biological aspect of ancestor; IEA electronic annotation; ISO sequence orthology; ISS sequence or structural similarity

Genes annotated directly (4):
- Mindy1: enables, IEA; IBA; ISO
- Mindy3: enables, IEA; IBA; ISO
- Mindy4: enables, IEA
- Mindy4b (MINDY family member 4B): enables, IEA; IBA

Genes annotated directly: enables, ISO (8):
- Otud7b
- Usp19 (ubiquitin specific peptidase 19)
- Cyld
- Usp13 (ubiquitin specific peptidase 13)
- Yod1
- Usp27x (ubiquitin specific peptidase 27, X-linked)
- Usp15 (ubiquitin specific peptidase 15)
- Usp26 (ubiquitin specific peptidase 26)

Genes annotated directly: enables, IEA; ISO (4):
Mindy2, Usp36, Usp8, Usp9x

Genes annotated directly: enables, ISS; ISO (4):
Atxn3, Desi2, Otud5, Usp7

GO term: K48-linked deubiquitinase activity
Hydrolysis of a ubiquitin unit from a ubiquitinated protein linked via the Lys48 residue of ubiquitin.
Identifier: GO:1990380
Synonyms: K48-specific deubiquitinase activity; K48-specific deubiquitinating activity; Lys48-specific deubiquitinase activity
Parent terms: is a deubiquitinase activity
